# interleukin-18 receptor binding

Organism: Rattus norvegicus
Source: Gene Ontology annotations
Aspect: molecular function
Evidence codes: ISO sequence orthology; ISS sequence or structural similarity

Binding to an interleukin-18 receptor.

Genes annotated directly (1):
- Il18 (interleukin 18): enables, ISS; ISO

Identifier: GO:0045515
Parent terms: is a cytokine receptor binding
